Organism: Caenorhabditis elegans
Source: WormEnrichr library GO Molecular Function AutoRIF Predicted zscore
Set type: genes predicted for the term from their co-expression with genes already linked to it

Genes (200):
pde-4, nrx-1, DH11.5, C02B10.3, cpna-5, ilcr-1, sad-1, mig-38, lin-59, mapk-15, unc-1, zag-1, T28D6.5, gfrl-1, nca-2, unc-2, M02E1.1, let-526, gogo-1, inx-1, exc-7, miz-1, plc-1, frm-3, bug-1,
dyn-1, syg-2, R04E5.8, unc-10, jip-1, ida-1, ptl-1, arcp-1, ckr-2, glc-3, dgk-1, daf-5, cbp-1, max-1, unc-41, spv-1, mig-39, syd-1, slo-1, Y64G10A.7, dmsr-8, cla-1, F54G2.1, hif-1, ptp-1,
olrn-1, rhgf-1, unc-13, tba-5, sma-9, tom-1, tmc-1, egl-30, spc-1, jac-1, rbc-1, mfsd-6, hda-4, ubc-17, fmi-1, F54C8.6, jph-1, K09F5.6, plx-1, madd-4, dgk-5, ZK287.1, F54E4.3, tag-278, ldb-1,
Y73F8A.5, tax-6, F33G12.6, trp-2, W06H8.6, acy-1, mpz-1, K05F1.6, dys-1, trk-1, magi-1, Y43F8C.3, rpm-1, C11E4.6, F26F12.3, qui-1, cdh-1, egl-19, ccb-1, zoo-1, gpb-1, dnbp-1, T28D6.4, ctbp-1, unc-53,
W03G11.4, unc-26, cdka-1, sipa-1, gpa-7, twk-2, ZK265.7, unc-80, lad-2, nep-21, Y54G2A.26, unc-31, pac-1, nhr-1, cfi-1, unc-104, cha-1, clip-1, rpy-1, unc-77, lev-10, rbf-1, fln-2, mca-3, egl-10,
pitp-1, sup-37, unc-7, tag-180, unc-68, nlr-1, dop-5, zfh-2, syg-1, unc-36, unc-33, atgp-1, unc-103, lgc-39, camt-1, F32B5.7, zfp-1, apa-2, egl-2, ddr-2, dgk-3, dep-1, shn-1, che-3, egl-8,
dyc-1, C03H5.6, gbb-1, madd-2, unc-14, unc-16, unc-9, cest-19, F28E10.1, aex-3, unc-18, unc-79, rgs-6, ten-1, unc-43, marc-5, unc-73, wdfy-3, jnk-1, klp-4, C29H12.6, frm-8, grk-2, B0198.3, seb-3,
plx-2, Y39G10AR.11, gpcp-1, T13H5.1, lin-14, gar-2, tpa-1, che-12, H11E01.3, rig-3, nep-11, H10E21.5, bam-2, par-1, F10E7.9, rimb-1, unc-44, tub-2, dip-2, abts-3, fmil-1, hlh-30, ptp-3, mgl-3, unc-70

Gene list: nucleotide kinase activity (GO:0019201)
